Disease: immunodeficiency 54
Species: Rattus norvegicus
Database: Rat Genome Database disease ontology annotations
Description: A NK cell deficiency characterized by severe intra- and extrauterine growth retardation, microcephaly, decreased numbers of CD56(dim) natural killer cells, adrenal insufficiency, and recurrent viral infections that has material basis in homozygous or compound heterozygous mutation in the MCM4 gene on chromosome 8q11.21.
Identifier: DOID:0111967
Synonyms: familial isolated natural killer cell deficiency; IMD54; natural killer cell and glucocorticoid deficiency with DNA repair defect; NKCD; NKGCD; primary immunodeficiency due to MCM4 deficiency
Parent terms: is a autosomal recessive disease; is a NK cell deficiency; is a DNA Repair-Deficiency Disorders
Evidence codes: ISO sequence orthology

Genes annotated directly (1):
- Mcm4 (minichromosome maintenance complex component 4): ISO from OMIM; ISO from ClinVar PMID:16199547
